Organism: Homo sapiens
Source: Enrichr library Rummagene signatures
Set type: gene sets mined from supplementary tables of open-access papers
Resource: https://rummagene.com/

Labelled up (86):
HLA-DQA1 SIGIRR NCK2 MEIS3P1 RGS11 HLA-DRB3 PYCARD LIN7B TMEM63A TRIOBP SCHIP1 KCNJ16 HSPG2 SPNS2 TMC6 HLA-DRA LGALS9C TRIM6 HLA-DQB1 HLA-DOA NFASC IFIT2 PF4V1 OSGIN1 SCNN1A
MEIS3 ENPP2 HLA-DRB5 EPHB6 NR6A1 ZBTB42 TXN IFITM2 PF4 TESC IFITM3 UNC13A LPCAT2 FZD8 POC1B-GALNT4 NEUROD1 RCC2 RGMA NOVA1 PTPRN TAX1BP3 HLA-DRB1 RRAS WFS1 RHBDF1
TMSB4X GRB7 STAP2 SYT7 SSH3 GALNT4 MYT1 GNAO1 RGS3 SFRP5 LGALS9 SHMT1 GSTP1 PPP1R14B KRT8 TSPYL2 RAB26 SPTBN4 LGALS9B PSME1 SV2A TUBB4A KCNMA1 PADI3 ZFP36L2
HLA-DRB4 SLC38A3 RILP SRF NKX2-2 MUC20 HLA-DQB2 SYP HLA-DQA2 PSD MEIS3P2

Gene set: PMC6547541-13059 2019 1713 MOESM2 ESM.xlsx-Eig UP-Unnamed 21
Study: PMC6547541
